# regulation of cell death (GO:0010941)

Organism: Caenorhabditis elegans
Source: WormEnrichr library GO Biological Process 2018
Set type: genes annotated to a Gene Ontology biological process

Genes (9):
dct-1, deg-3, hrdl-1, impt-1, jun-1, lin-29, pcrg-1, pek-1, tir-1
